regulation of protein localization to cell cortex
Caenorhabditis elegans, Gene Ontology annotations

Any process that modulates the frequency, rate or extent of protein localization to cell cortex.

Identifier: GO:1904776
Synonyms: regulation of protein localisation to cell cortex
Parent terms: is a regulation of protein localization to cell periphery
Regulates: regulates protein localization to cell cortex
Child terms with annotated genes: positive regulation of protein localization to cell cortex (7)
Aspect: biological process
Evidence codes: IMP mutant phenotype

Genes annotated directly (2):
- cdk-2 (Cyclin-dependent kinase 2;cyclin-dependent kinase): involved in, IMP (happens during embryo development) PMID:17115027
- cye-1 (G1/S-specific cyclin-E): involved in, IMP (happens during embryo development; has input UniProtKB:Q21610; has input par-6) PMID:17115027

Further genes annotated to more specific terms (7):
cbd-1, chs-1, egg-1, egg-2, egg-3, egg-4, egg-5
